Organism: Schizosaccharomyces pombe
Source: PomBase single-locus phenotype annotations

Genes whose perturbation gives this phenotype (5):
- fep1 (Fe-sensing transcription factor Fep1): fep1-p.CCAAT (nucleotide_mutation, Not assayed or wild type, transcript expression level) PMID:18223116; fep1+ (wild_type, Knockdown, transcript expression level) PMID:21531205; fep1delta (deletion, transcript expression level) PMID:20435771; 3 more
- php4 (CCAAT-binding factor complex repressor Php4): php4delta (deletion, transcript expression level) PMID:20435771; php4delta (deletion, transcript expression level) PMID:23115244; php4delta (deletion, transcript expression level) PMID:25806539; 2 more
- fxn1 (frataxin): fxn1delta (deletion, transcript expression level) PMID:23115244
- gcs1 (glutamate-cysteine ligase Gcs1): gcs1delta (deletion, transcript expression level) PMID:18223116
- grx4 (CIA machinery monothiol glutaredoxin Grx4): grx4+ (wild_type, Overexpression, transcript expression level) PMID:21531205

Phenotype: increased RNA level during cellular response to iron ion starvation
A cell phenotype observed in the vegetative growth phase of the life cycle in which the amount of RNA measured in a cell during a cellular response to iron ion starvation is higher than normal. Total RNA or a specific RNA may be affected.
Identifier: FYPO:0002014
Synonyms: increased RNA level during cellular response to iron ion depletion; increased RNA level during cellular response to iron ion deprivation; increased RNA level during cellular response to iron ion starvation during vegetative growth; increased RNA level during cellular response to iron starvation; increased RNA level during iron ion starvation; increased transcript level during cellular response to iron ion starvation
Parent terms: is a increased RNA level during vegetative growth; is a altered RNA level during cellular response to iron ion starvation
